Organism: Saccharomyces cerevisiae S288C
Source: Saccharomyces Genome Database phenotype annotations

Genes whose perturbation gives this phenotype (1):
- YHC3 (amino acid transporter YHC3): null, classical genetics, decreased apoptosis relative to wt after treatment with menadione PMID:17475770

Phenotype: apoptosis: decreased (menadione)
Parent terms: is a apoptosis: decreased
